Organism: Candida albicans SC5314
Source: Gene Ontology annotations
Aspect: biological process
Evidence codes: IBA biological aspect of ancestor; IEA electronic annotation; NAS non-traceable author statement

Genes annotated directly (6):
- FUM12 (Fum12p): acts upstream of or within, NAS PMID:15218092; IEA | involved in, IBA
- MDH1 (malate dehydrogenase): acts upstream of or within, NAS PMID:15378749; IEA
- CAALFM_C201690WA (succinate dehydrogenase cytochrome b subunit SDH3): acts upstream of or within, NAS PMID:15218092; IEA
- SDH12 (Sdh12p): acts upstream of or within, IEA
- MDH1-3 (malate dehydrogenase): acts upstream of or within, IEA
- SDH1 (succinate dehydrogenase flavoprotein subunit): acts upstream of or within, IEA

Genes annotated directly: acts upstream of or within, IEA | involved in, IBA (6):
- CIT1 (citrate (Si)-synthase)
- IDH1 (isocitrate dehydrogenase (NAD(+)))
- IDH2 (isocitrate dehydrogenase (NAD(+)))
- KGD1 (alpha-ketoglutarate dehydrogenase)
- KGD2 (alpha-ketoglutarate dehydrogenase)
- LSC2 (succinate--CoA ligase (GDP-forming) subunit beta)

Genes annotated directly: involved in, IBA (9):
- ACO1 (aconitate hydratase)
- CAALFM_C103940WA (succinate dehydrogenase membrane anchor subunit)
- CAALFM_C108690WA (succinate dehydrogenase assembly factor)
- FUM11 (fumarase)
- IDP1 (isocitrate dehydrogenase (NADP(+)))
- IDP2 (isocitrate dehydrogenase (NADP(+)))
- LSC1 (succinate--CoA ligase (GDP-forming) subunit alpha)
- MDH1-1 (malate dehydrogenase)
- SDH4 (Sdh4p)

GO term: tricarboxylic acid cycle
A nearly universal metabolic pathway in which the acetyl group of acetyl coenzyme A is effectively oxidized to two CO2 and four pairs of electrons are transferred to coenzymes. The acetyl group combines with oxaloacetate to form citrate, which undergoes successive transformations to isocitrate, 2-oxoglutarate, succinyl-CoA, succinate, fumarate, malate, and oxaloacetate again, thus completing the cycle. In eukaryotes the tricarboxylic acid is confined to the mitochondria. See also glyoxylate cycle.
Identifier: GO:0006099
Synonyms: citric acid cycle; Krebs cycle; oxidative TCA cycle; TCA cycle
Parent terms: is a primary metabolic process; part of aerobic respiration
